Trio
Mus musculus, miEAA, miRTarBase mature

microRNAs (3):
- mmu-miR-1198-5p
- mmu-miR-1264-3p
- mmu-miR-129-5p
